# sarcoplasmic reticulum

Organism: Homo sapiens
Source: Harmonizome dataset COMPARTMENTS Text-mining Protein Localization Evidence Scores
Set type: cellular component
Association: protein-cellular component associations from automated text-mining of biomedical literature
Measurement: association by text-mining

A fine reticular network of membrane-limited elements that pervades the sarcoplasm of a muscle cell; continuous over large portions of the cell and with the nuclear envelope; that part of the endoplasmic reticulum specialized for calcium release, uptake and storage. (Gene Ontology, GO_0016529)

Genes (209):
DNAH8 PLN RYR1 CASQ2 CASQ1 RYR2 ATP2A2 TRDN CACNA1S QDPR ATP2A1 ATP11A CALM3 CALM1 CALM2 SLC8A1 FKBP1A RYR3 SLN MGAM ASPH JPH2 NPPA PYGB PYGL
PYGM SRL ATP13A1 S100A1 HRC CALR MYH6 LSR JSRP1 SYPL2 JPH1 CAMK2G CAMK2B CSN3 GLE1 SDF4 PVALB ITPR1 OBSCN ITPR3 CA2 STIM1 FXYD1 MYBPC1 TRPC3
SRI INS CAV3 ATP2A3 ACE ACYP2 ACYP1 DMPK DMD SOD2 XG COLQ SNRNP27 TRPC1 CAT PIK3C2A TRPC6 ADRB1 TFDP3 PKLR SLMAP PKM ANK2 NOS3 ADCY2
EDN1 GAPDH MYLK CS TNPO3 ORAI1 PPP1R1A PLA2G1B ZNF80 TTN NPPB ACHE KCNMA1 ADCY6 DHRS7C ATP2B2 TRPC4 TNNI3 CLIC2 CSRP3 PFKM ALYREF ITPR2 RCC2 ANK1
SHD GUCY2C MB KNG1 MYL2 NPR1 CACNA1C NT5E TPM1 HAX1 PPP1R3A CALU HK1 EDNRA SACS TRPM4 TNNT1 DYSF SLITRK1 MTMR14 NOS1 PLB1 NFAT5 GJA1 BPIFB3
TNNT2 MYEF2 ATP2B1 CASR RPE65 PTPA DECR1 PDE4A H6PD CAV1 PRAC1 GZMM CACNA2D1 CAPN3 LSM5 CA5B MTM1 AKT1 TMEM38A ADRB2 GLB1 ACTC1 BCHE IGLV2-8 TRPC5
PIK3CG ACP3 COLEC12 KCNA4 CACNB1 DIO1 CAST GSTM2 ANXA6 CA1 KAT2B TNFSF13B CYBB NPPC ITGA2 CACNA1H CD38 MCAT CACNG1 LRRC10 NACA THRSP TRPM8 TSKU ATIC
ATP12A IGF1 ATP4A PRKACA CACNA1G MIR181C TBK1 JMJD6 BIN1 GSTA3 MFN2 GSTA4 GSTA2 KDSR GSTA1 TTC34 REN CHPT1 MON1A IRX5 HSP90B1 CAND2 PHF12 GATA4 IGKV1D-42
SLC6A7 ANK3 DAG1 ENO3 PRTN3 SSPN GPX5 CYB5A FTH1
